Gene set: PMC9789591-12936 2022 4411 MOESM11 ESM.xlsx-UP Annotation-Gene Symbol
Species: Homo sapiens
Database: Enrichr library Rummagene signatures
Study: PMC9789591
Set type: gene sets mined from supplementary tables of open-access papers
Resource: https://rummagene.com/

Labelled up (672):
SF3B1, SEC24B, SLC16A1, FAM171B, NARS1, MRC1, PRKCI, CSDE1, SKIC3, RBBP8, RALGAPA1, DOCK11, VPS54, AZI2, NQO1, DNTTIP2, TMEM255A, CD163, ARHGEF6, CUL2, DNAJB4, NAA50, TMED5, SPAST, PLCE1,
JAK1, RSRP1, GPRASP1, BACH1, BCLAF3, CCDC47, MAP4K5, IBTK, PRKACB, ALPK1, MFSD6, GNG12, CTAGE9, CDC7, SNTB1, DMD, PHLDB2, FAM91A1, PNRC2, ZNF879, ANGPTL7, PLD1, KLHL28, FLT1, PAQR3,
METTL14, OSBPL11, TAOK3, HACD2, GLCCI1, CLCN3, SORBS1, SLC1A1, PLCB1, ZNF281, SCAMP1, CMPK1, OSBPL6, BIVM, ZRANB1, ATF2, COBLL1, GOLT1B, ALG11, SLC30A5, GADD45G, STAT1, ERCC6L2, GNS, ANAPC4,
JCAD, HLF, NMD3, SLC71A1, NSD1, PLS1, SEC63, CCSER2, PLCXD2, ZNF597, TMTC3, ZFC3H1, DNAJC13, MEF2A, VPS13B, PRSS12, B3GNT2, KIF3A, SLC2A10, ARID4B, MAP3K20, NAA30, SKIL, CAB39, ADAM9,
CXCL9, CDC50A, PHTF1, SERINC1, UVRAG, PTPN11, ZC3H11A, CYP7A1, IPO11, BAZ2B, PLOD2, CCDC6, GOLM1, B4GALT6, HSPA4, ACSBG1, TUT7, HSPA13, FANCM, APOB, GNAI1, CCDC126, OSTM1, GSKIP, ITGA1,
PLEKHH2, ACSL4, KIF5B, MINAR1, NAA25, ALDH1A1, MBD5, RB1CC1, SCFD2, PJA2, CLASP2, APPBP2, ABLIM1, NAMPT, ACSL3, DOCK1, ITSN2, FAM199X, CTAGE8, NUGGC, LACC1, PRMT9, MAP3K2, PNISR, SLC40A1,
SEL1L, TACC1, SCAF11, HTATSF1, STRBP, CD2AP, MPP7, UBR2, SLC30A9, DDAH1, SETD7, TRIM6, DKK2, PALM2AKAP2, USP8, RPS6KB1, RABGAP1L, PALS1, MTM1, XAF1, ICAM4, COQ10B, NLN, UGT2A2, AK3,
ADH1C, TEC, TMEM154, GADD45A, ZMPSTE24, WDFY1, STXBP3, MBTPS2, FPGT, EHBP1, PGM2L1, LPL, ENPP5, PDS5B, FOXN2, DEPTOR, KCTD3, GCNT2, ZNF518B, GMCL1, MTX3, GAN, SLC7A2, TRIB1, UGT2A1,
GALC, CMTM6, AMIGO2, ARRDC3, MINDY2, NFIA, USP47, GSTA3, HCFC2, NCOR1, MITF, RNF14, TRIM24, AGTR1, KLF4, EIF4G3, SLC17A8, ZNF146, ELMO1, CHD9, CXCL12, STX17, RND3, CTAGE4, BLZF1,
ZEB1, ADGRF5, TGFBR1, RETSAT, TCAIM, SCD, SLF2, ENTPD4, CYP1A1, NIPA1, LIG4, TRIM38, GNAQ, ENPP4, SLC16A12, PPP1R12A, CCAR1, PTPN4, DNAJC10, NEK1, RAB3GAP1, CCL5, TTN, CLDN14, PIK3R4,
SS18, GDAP1, YIPF6, RBL1, IQGAP2, KRIT1, DIPK1A, SLC9A2, DTNA, SAMD9L, ALDH1L2, SACM1L, SERPINI1, ADAM21, LRRFIP1, VPS36, SNX10, AHCTF1, SGMS2, MARCHF7, GBE1, ABCD3, BDKRB2, LGR5, COG6,
UFL1, ZHX1, RSPRY1, KIAA0232, ZFP62, YTHDF3, INHBA, SLK, LRRN3, LRRC8D, GOSR1, ABRAXAS2, CTAGE15, CTAGE1, ACADSB, SETX, RDX, RANBP6, DIPK2A, ADH1A, ME1, GLCE, P3H2, STK38L, PRPF39,
PDHX, KLHL8, PLS3, UHRF2, ATRX, GOLIM4, PIK3CB, GHR, CRLF3, ACE2, PWWP3B, RRM2B, API5, ABCA5, KLHL5, TMX3, ADAMTS4, DLG1, ENDOD1, ZNF449, ENPP1, STT3B, NEXN, HBS1L, CHN2,
TCF12, VPS50, BRCC3, GLI1, DCAF17, MOSPD2, PTGR2, SNX13, DIXDC1, URI1, INTS2, BTRC, PKN2, IVNS1ABP, PRKCH, ERMP1, KDM7A, AGTPBP1, UGP2, KLHL7, CAPN7, CORIN, UTRN, TMEM135, ACAP2,
PKP2, TBCK, MTMR10, ACSL1, SLAIN2, VPS4B, RNF19A, HRH4, INTS6L, DPP8, ETNPPL, ZNF180, PELI1, STXBP5, CAMK2D, EDEM3, ZC3H11B, DSG2, PGGT1B, TTLL7, PROSER1, ZNF451, TBK1, KLHL2, SCYL2,
FEM1C, PRR14L, RAB3GAP2, CEP152, SHROOM3, YPEL2, MTR, DNAJB14, DLG2, PIK3CA, CUL3, GRAMD1C, TGFBR3, ROCK1, ST8SIA4, GSAP, KIAA0586, CCL19, MALT1, TRMT1L, TSNAX, SERAC1, ADH7, ENPP2, CDKN2B,
CYP1B1, ARFIP1, SUCLA2, ATL2, PTGR1, MPDZ, YME1L1, CEP83, LNPEP, TIMP3, SLC25A32, IFIT1B, MMUT, EOGT, NADK2, ELOVL6, TVP23C, ITGB1, MIA2, LEFTY1, SULT1C4, ATP6AP2, ZNF566, RAB6D, GSTA2,
CDKN2A, MAP2, IQGAP1, JAK2, ASPH, IFIH1, PPM1B, SBNO1, SNRK, ITGAV, FRYL, N4BP2L2, YES1, IL1R1, PTPRM, GSTA5, ZC3H13, KITLG, TSC22D2, FAM13A, CD36, PLXNA2, TMOD2, RAB18, KIDINS220,
ANKRD17, JRKL, USP7, TASOR, GOLGA5, IFIT2, OPA1, LIPH, RPS6KC1, PLN, BMPR2, EMC1, VAMP7, RPAP3, FNDC3B, GOLGA4, PIK3R1, ANGPT2, BOD1L1, RNF6, CASK, TCAF1, ADAMTSL3, NNT, STX7,
HACE1, DENND4A, TRIM23, USP15, LMBRD2, DNAJC6, ZNF880, ERI2, SLC35G1, GSTA1, UGDH, CNTF, PALB2, SCARB2, DDX3X, NCKAP1, AFF1, MBOAT2, CREBZF, ZNF23, TFRC, ATP11B, GPATCH11, SANBR, GPCPD1,
BMPR1A, CD164, MYO6, WDR11, ANKRD1, SLC41A2, SGK3, TVP23C-CDRT4, SLC38A2, ACKR4, MFSD1, WWC1, OXR1, ITGA6, SH3D19, ADAM10, FGG, SLMAP, SLC46A3, KIAA1217, ZNF407, CAV1, DMTF1, PI4K2B, HS2ST1,
TM9SF3, ZZZ3, WWC2, SRP54, PLK2, PCDH20, C2CD5, LATS1, CEPT1, SLC39A6, MAPK14, PPP4R3B, DAB1, XPOT, SULT1C3, ZFPM2, FGB, ATP2C1, GALNT1, RECQL, KMT2E, SLC17A5, RNF128, CTAGE6, IRS1,
GRB14, CCDC141, POGLUT3, ITSN1, DCUN1D1, WDR44, SMC3, EFR3A, ARHGAP42, SERPINE1, IFIT1, ATP13A3, ERBB4, EPRS1, SWAP70, SHOC2, DLD, DUSP6, RAB8B, TRAPPC11, RAB6C, MYO1B, GPAM, ADH1B, RB1,
MBNL1, CLIP1, CLIP4, TGFB2, ANKRD13C, TVP23B, ICE1, TWF1, ZBTB11, MAP3K7, SNX4, KLF7, PCYOX1, MTMR6, OTUD1, FBXW11, CLDN12, APC, NIN, FBXO30, ITPR2, HECTD2, GMFB, CPEB3, GMCL2,
KIF27, SLC39A8, DKK3, SLC6A1, TEX2, ADAMTS16, USP25, PNPT1, HERC4, NCOA3, RGS1, KIF13A, SAMD8, OSGIN2, SPTSSB, WASHC4, UACA, CCDC66, PTP4A1, RAB6A, NUMB, FAR1, AMMECR1, SLC25A30, C8orf44-SGK3,
SMC6, EXOC5, LGR4, ALCAM, AGPS, TFPI, NAPB, ANKRD34B, MEF2C, KLHL42, SGCB, PNN, BLTP3B, RABEP1, ZNF426, MEGF9, MORC3, YOD1, RANBP3L, MAN2A1, SLC35A3, GCLC, TBC1D23, FGF7, OXCT1,
SCFD1, MAML2, RAI14, SPARCL1, KDM5A, NR1D2, DAAM1, PHF3, CEP120, IFIT3, POLI, SIPA1L2, ARHGAP12, TMEM47, ERBIN, FILIP1L, TRIP11, CDC37L1, MAGI3, CCDC68, SNX14, PTPDC1
